Module: M13.23
Species: Homo sapiens
Database: BloodGen3 blood transcription modules
Module aggregate: A3
Method: co-expression across 16 blood transcriptome conditions

Genes (79):
- TMEM259 (transmembrane protein 259)
- HARS2 (histidyl-tRNA synthetase 2, mitochondrial)
- PPP1R35 (protein phosphatase 1 regulatory subunit 35)
- TRPV2 (transient receptor potential cation channel subfamily V member 2)
- PPP4R3A (protein phosphatase 4 regulatory subunit 3A)
- DENND1B (DENN domain containing 1B)
- NOL8 (nucleolar protein 8)
- BTAF1 (B-TFIID TATA-box binding protein associated factor 1)
- PNN (pinin, desmosome associated protein)
- PIEZO1 (piezo type mechanosensitive ion channel component 1 (Er blood group))
- FAF2 (Fas associated factor family member 2)
- CERK (ceramide kinase)
- NISCH (nischarin)
- PRPF3 (pre-mRNA processing factor 3)
- ZNF700 (zinc finger protein 700)
- HSH2D (hematopoietic SH2 domain containing)
- C2CD5 (C2 calcium dependent domain containing 5)
- BCLAF1 (BCL2 associated transcription factor 1)
- ANKRA2 (ankyrin repeat family A member 2)
- FAM111A (FAM111 trypsin like peptidase A)
- LUC7L3 (LUC7 like 3 pre-mRNA splicing factor)
- PLEKHO1 (pleckstrin homology domain containing O1)
- MYO18A (myosin XVIIIA)
- SLTM (SAFB like transcription modulator)
- NGLY1 (N-glycanase 1)
- PTGER4 (prostaglandin E receptor 4)
- HTR2A (5-hydroxytryptamine receptor 2A)
- TSC22D2 (TSC22 domain family member 2)
- CLASP1 (cytoplasmic linker associated protein 1)
- ZBED5 (zinc finger BED-type containing 5)
- GLUD1 (glutamate dehydrogenase 1)
- NSUN2 (NOP2/Sun RNA methyltransferase 2)
- CCT6A2P (chaperonin containing TCP1 family member 6A2, pseudogene)
- UTP6 (UTP6 small subunit processome component)
- DHX16 (DEAH-box helicase 16)
- TPR (translocated promoter region, nuclear basket protein)
- TMC6 (transmembrane channel like 6)
- EIF2B4 (eukaryotic translation initiation factor 2B subunit delta)
- CLINT1 (clathrin interactor 1)
- RASA1 (RAS p21 protein activator 1)
- XPC (XPC complex subunit, DNA damage recognition and repair factor)
- CHD9 (chromodomain helicase DNA binding protein 9)
- OSBP (oxysterol binding protein)
- MCM3AP (minichromosome maintenance complex component 3 associated protein)
- AGAP6 (ArfGAP with GTPase domain, ankyrin repeat and PH domain 6)
- NECAP2 (NECAP endocytosis associated 2)
- ATXN2 (ataxin 2)
- PCM1 (pericentriolar material 1)
- U2AF2 (U2 small nuclear RNA auxiliary factor 2)
- UBP1 (upstream binding protein 1)
- SCAMP1 (secretory carrier membrane protein 1)
- SMC4 (structural maintenance of chromosomes 4)
- TSPAN32 (tetraspanin 32)
- CMPK1 (cytidine/uridine monophosphate kinase 1)
- EML3 (EMAP like 3)
- VHL (von Hippel-Lindau tumor suppressor)
- VGLL4 (vestigial like family member 4)
- SENP7 (SUMO specific peptidase 7)
- ACSL5 (acyl-CoA synthetase long chain family member 5)
- EWSR1 (EWS RNA binding protein 1)
- POGK (pogo transposable element derived with KRAB domain)
- ZC3HAV1 (zinc finger CCCH-type containing, antiviral 1)
- CCNG1 (cyclin G1)
- POLR3C (RNA polymerase III subunit C)
- LEMD3 (LEM domain containing 3)
- TMEM181 (transmembrane protein 181)
- WDR37 (WD repeat domain 37)
- ADD3 (adducin 3)
- LZTR1 (leucine zipper like post translational regulator 1)
- SPECC1L (sperm antigen with calponin homology and coiled-coil domains 1 like)
- LOC729843
- PITPNM1 (phosphatidylinositol transfer protein membrane associated 1)
- SGSM2 (small G protein signaling modulator 2)
- ORMDL1 (ORMDL sphingolipid biosynthesis regulator 1)
- XPNPEP1 (X-prolyl aminopeptidase 1)
- CHKB (choline kinase beta)
- ANKRD12 (ankyrin repeat domain 12)
- HDAC2 (histone deacetylase 2)
- GID8 (GID complex subunit 8 homolog)
